GO term: chromosome organization involved in meiotic cell cycle
Species: Canis lupus familiaris
Database: Gene Ontology annotations
Description: A process of chromosome organization that is involved in a meiotic cell cycle.
Identifier: GO:0070192
Synonyms: chromosome organisation involved in meiosis; meiotic chromosome organization
Parent terms: is a chromosome organization; is a meiotic cell cycle process
Child terms with annotated genes: homologous chromosome pairing at meiosis (29); synaptonemal complex assembly (15); meiotic chromosome condensation (3); meiotic telomere clustering (4)
Aspect: biological process
Evidence codes: IBA biological aspect of ancestor; IEA electronic annotation

Genes annotated directly (4):
- DMC1 (DNA meiotic recombinase 1): involved in, IBA; IEA
- MEIOC (meiosis specific with coiled-coil domain): involved in, IEA
- RAD50 (RAD50 double strand break repair protein): involved in, IBA; IEA
- RAD51 (RAD51 recombinase): involved in, IBA; IEA

Further genes annotated to more specific terms (31):
RNF212, NCAPD3, HORMAD1, TEX11, KASH5, C14orf39, SYCE2, SYCE1L, MEIOB, FBXO47, TERB1, MEI4, TEX15, BAG6, HORMAD2, C1orf146, NCAPD2, SYCE1, SUN1, SYCE3, TERB2, NCAPH2, TRIP13, MSH5, TEX12,
SPATA22, IHO1, FANCD2, RNF212B, SYCP1, PSMC3IP
